Organism: Arabidopsis thaliana
Source: Gene Ontology annotations
Aspect: molecular function
Evidence codes: IBA biological aspect of ancestor; IDA direct assay; IEA electronic annotation

Genes annotated directly (17):
- AT1G18360 (alpha/beta-Hydrolases superfamily protein): enables, IDA PMID:26932457
- AT5G19290 (alpha/beta-Hydrolases superfamily protein): enables, IDA PMID:26932457
- AT3G14360 (alpha/beta-Hydrolases superfamily protein): enables, IDA PMID:29178188; IEA
- DSEL (alpha/beta-Hydrolases superfamily protein): enables, IDA PMID:21477884; IBA
- AT1G73480 (alpha/beta-Hydrolases superfamily protein): enables, IDA PMID:26932457
- AT1G11090 (alpha/beta-Hydrolases superfamily protein): enables, IDA PMID:26932457
- AT2G39400 (alpha/beta-Hydrolases superfamily protein): enables, IDA PMID:26932457
- AT3G55180 (alpha/beta-Hydrolases superfamily protein): enables, IDA PMID:26932457
- AT1G61850 (phospholipase A I-like protein): enables, IDA PMID:17475618
- PLP5 (PATATIN-like protein 5): enables, IDA PMID:20053799; IBA
- AT2G39420 (alpha/beta-Hydrolases superfamily protein): enables, IDA PMID:26932457
- PLP4 (PATATIN-like protein 4): enables, IDA PMID:20053799; IBA
- AT5G16120 (alpha/beta-Hydrolases superfamily protein): enables, IDA PMID:26932457
- PLP1 (Acyl transferase/acyl hydrolase/lysophospholipase superfamily protein): enables, IDA PMID:20053799; IBA
- AT2G47630 (alpha/beta-Hydrolases superfamily protein): enables, IDA PMID:26932457
- AT5G14980 (alpha/beta-Hydrolases superfamily protein): enables, IDA PMID:26932457
- AT2G39410 (alpha/beta-Hydrolases superfamily protein): enables, IDA PMID:26932457

Genes annotated directly: enables, IBA (5):
- PLA2A (phospholipase A 2A)
- AT5G43590 (Acyl transferase/acyl hydrolase/lysophospholipase superfamily protein)
- AT5G49950 (alpha/beta-Hydrolases superfamily protein)
- AT1G34340 (alpha/beta-Hydrolases superfamily protein)
- AT3G50790

GO term: monoacylglycerol lipase activity
Catalysis of the reaction: a monoacylglycerol + H2O = a fatty acid + glycerol + H+.
Identifier: GO:0047372
Parent terms: is a lipase activity; is a carboxylic ester hydrolase activity
